Gene list: GOBP_REGULATION_OF_TRANS_SYNAPTIC_SIGNALING
Species: Homo sapiens
Database: MSigDB 2026.2.Hs, GO biological process
Description: regulation of trans-synaptic signaling
Exact source: GO:0099177

Members (489):
CACNG5, CHRNA2, FAAH, CHRNB3, PNKD, HIP1, DRD2, VGF, RASGRF2, STAT3, ABHD6, PLK2, ACHE, GRIN3B, NRXN3, CHRNB4, ADAM22, DYSF, MIR320D1, GRIN2D, FAM107A, STX1A, LILRB2, RELN, DGKE,
NTRK2, SYT5, RAB3GAP1, FXR2, SORCS3, CFL1, FXR1, CHRNA5, SEPTIN5, LRRC4, NEURL1, LRRC7, PRKCB, RASGRF1, PLPPR4, IL1B, KMO, NLGN2, CAMK2D, RAB8A, GABRG2, GABRA4, FLOT1, NTRK1, SLC12A2,
NTF3, SLITRK5, CACNG4, CNR2, IGSF11, RAPSN, CDH11, ADRA1A, MME, GABRB2, MCTP1, KCNK2, GRIN1, CLN3, SLC24A2, OPHN1, CNTN4, GABRB3, ADAM23, APOE, P2RX3, SYT11, UNC13A, OPRM1, DGKI,
CNRIP1, KCNB1, JPH4, ADIPOQ, ZDHHC3, SLC6A6, AGER, PRKCZ, SHISA8, PICK1, PRKN, DCC, SLC38A1, CNTNAP4, CPLX4, SHISA7, CHRNA7, BSN, KAT2A, ATG5, TMEM108, NCDN, GRIA4, MIR320A, PPP3R1,
LGI1, NRN1, MTMR2, TNF, SLC24A1, PPFIA3, FER1L5, USP8, CUX2, PPFIA2, CDC20, CAMK2G, S100B, SYNGAP1, CBLN3, MAPK3, CHRNB2, MIR95, CALB2, HAP1, UBE2I, CHRNA1, NEFH, CAMK2A, RAP1BL,
GRIN2B, GNAI2, CPLX3, SLC6A4, NXPH3, GRIA2, GSK3B, MIR320E, RTN4, PRKACA, ADGRB1, CX3CR1, NLGN1, SLC4A8, NPS, GRIK5, FABP5, CACNG7, ADRA2A, PRKCG, CPLX1, SYNGR1, LRFN2, MPP2, FBXL20,
SHISA6, CBLN2, GLRA3, RIMS2, YWHAH, GRM1, STX4, ADCY1, MIR421, MAP1B, JPH3, GHRL, EPHA4, HOMER3, WNT5A, GRM8, CHRNA3, MIR541, GRIK4, PENK, GUCY1A1, IGF1, PRKAR1B, VPS18, HOMER1,
MYO6, CX3CL1, GPER1, CACNG2, DLG4, FYN, NPAS4, CASK, SYT1, GRIA1, CYP46A1, GRM7, ABR, NLGN4X, MCTP2, RPS6KB1, OXTR, BRAF, CPLX2, ZDHHC12, MIR320C2, EIF4A3, SLC30A1, RGS4, KIF5B,
PRNP, GRM3, SYNPO, SNX14, PNOC, C1QL4, NGF, SLC6A9, BACE1, SYN1, NTNG1, SLC8A2, PLCB1, BDNF, PPP3CA, RIMS3, NTF4, CHRM2, CALB1, TMEM25, TSPOAP1, PMCH, BEST1, NETO1, ZDHHC17,
LZTS1, CBLN1, CDKL5, PDE9A, PACSIN2, HOMER2, CAMK2B, STAU1, EPHA7, COLQ, SHISA9, PTEN, NGFR, SLC7A10, CACNG8, FMR1, PLCL2, ACP4, MIR320D2, MIR320C1, MDGA1, CALHM2, INA, GPR151, STX3,
ADORA1, UCN, ADRB2, GRM5, RGS14, PLCL1, SCT, SHANK3, RAB3A, TBC1D24, GRID1, TNR, RAPGEF2, IQSEC2, FBXO2, TSHZ3, GABRB1, NSMF, DRD1, PPP3CB, GHSR, ADORA2A, CSPG5, ABL1, CHRM1,
APP, VAMP2, GRM4, CACNG3, F2R, SLC18A3, LGMN, ATF4, LRRK2, ADNP, MEF2C, IGSF21, CAMKV, EIF4E, NFATC4, MAPT, NRG3, NMU, GNAO1, PFN1, CLMP, BGLAP, NPTN, ADORA2B, UBE3A,
KIT, GRIN2A, BTBD9, TPRG1L, ARF1, KCNMB4, SYT7, MIR545, ARRB2, GRIK2, DLGAP1, EFNB3, RARA, NEUROD2, PCDH8, CHRD, NLGN3, DTNBP1, GRM6, SLC1A1, DRD3, STX1B, RIMS1, NPY, RAP1A,
EIF2AK4, ELOVL4, NRGN, CBLN4, RNF167, BCR, WNT3A, MIR30B, SLC8A3, ARC, ANAPC2, GRIA3, SLC38A2, DKK1, DVL1, PRRT2, GABRR1, TACR2, UNC13C, INS, ADCY8, MIR342, ACE, NRXN1, JAK2,
NXPH4, GRIN3A, STXBP1, MDGA2, GGCX, MIR324, EPHB2, NPY5R, GPR158, SYT4, SYN3, YWHAG, SNCAIP, TYROBP, USP46, SSH1, VPS35, RETN, LAMP5, YTHDF1, CALM1, NXPH1, NEFL, RIMS4, MIR433,
MIR142, SYT12, DLGAP3, PTPRS, CREB1, GIPC1, ATAD1, NALCN, EPHB1, PAFAH1B1, DBN1, ADORA3, PFN2, SYBU, ARHGAP44, MAPK8IP2, SNAPIN, PMCHL2, NTNG2, TAC1, AKAP5, C1QTNF3, PRRT1, MYOF, RAB11A,
GABBR1, SHANK2, P2RY1, WNT7A, PLAT, DLGAP2, TACR1, BAIAP2, MIR337, GRID2, FBXO45, PTK2B, SORCS2, CTNNB1, STAU2, GRIK3, BAIAP3, MICU3, GRIN2C, CHRNA6, SCTR, C1QL2, BRSK1, SV2C, HSPG2,
CACNB4, SYT2, RAP1B, IQSEC1, SIPA1L1, CCR2, OXT, NOG, SLC4A10, CACNA1B, SV2B, AKAP7, SHANK1, CRHR1, CCL2, MIR320B1, KCNQ4, TRIO, ATP1A2, CALM2, LRP8, OTOF, APBA2, LRRC4C, EIF4EBP2,
MAP1A, PRKAR2B, SQSTM1, NXPH2, P2RX1, ZMYND8, CHRNA4, MDM2, GRM2, CALM3, ZDHHC2, NSG1, CYFIP1, PXK, RAB5A, CPEB3, C1QL1, GLRA2, C22orf39, BCHE, SYP, MAPK9, SYT8, PREPL, KCTD13,
CACNA1A, HTR2A, SYT13, ITGB1, CRHR2, GRIK1, DLGAP4, MIR320B2, PTN, C1QL3, CDH1, CDK5, CD38, HCRT
